# morphine dependence

Organism: Caenorhabditis elegans
Source: Alliance of Genome Resources disease annotations
Evidence codes: IEA electronic annotation

An opiate dependence that involves the continued use of morphine despite despite problems related to use of the substance.

Associated genes (15):
- dlg-1 (Disks large homolog 1): marker via orthology, IEA based on Dlg4 (Rno)
- ced-9 (Apoptosis regulator ced-9): marker via orthology, IEA based on Bcl2 (Rno)
- nmr-2 (Ionotropic glutamate receptor C-terminal domain-containing protein;PBPe domain-containing protein): marker via orthology, IEA based on Grin2b (Rno)
- nmr-1 (LITAF domain-containing protein): marker via orthology, IEA based on Grin1 (Rno)
- alg-2 (Protein argonaute-1): marker via orthology, IEA based on Ago2 (Rno)
- glr-3 (Glutamate receptor ionotropic, kainate glr-3): implicated via orthology, IEA based on Gria1 (Rno); IEA based on Gria1 (Rno), Gria2 (Rno) | marker via orthology, IEA based on Gria1 (Rno)
- octr-1 (G-protein coupled receptors family 1 profile domain-containing protein): marker via orthology, IEA based on Adra2a (Rno)
- unc-25 (Glutamate decarboxylase;Glutamate decarboxylase 1): marker via orthology, IEA based on Gad1 (Rno)
- dop-2 (Dopamine receptor 2): marker via orthology, IEA based on Drd2 (Rno)
- glr-1 (Glutamate receptor 1): implicated via orthology, IEA based on Gria1 (Rno), Gria2 (Rno); IEA based on Gria1 (Rno) | marker via orthology, IEA based on Gria1 (Rno)
- glr-2 (Glutamate receptor 2): implicated via orthology, IEA based on Gria1 (Rno), Gria2 (Rno); IEA based on Gria1 (Rno) | marker via orthology, IEA based on Gria1 (Rno)
- alg-1 (Protein argonaute-1): marker via orthology, IEA based on Ago2 (Rno)
- mpk-1 (Mitogen-activated protein kinase mpk-1): implicated via orthology, IEA based on Mapk1 (Rno), Mapk3 (Rno)
- acbp-1 (Acyl-CoA-binding protein homolog 1): marker via orthology, IEA based on Dbi (Rno)
- ncam-1 (NCAM (neural cell adhesion molecule) homolog): marker via orthology, IEA based on Ncam1 (Rno)

Identifier: DOID:2560
Synonyms: morphine abuse; morphine addiction
Parent terms: is a opiate dependence
